# RSmad complex

Organism: Homo sapiens
Source: Harmonizome dataset CORUM Protein Complexes
Set type: protein complex
Association: protein-protein complex associations from curated complexes
Measurement: association by literature curation

Genes (10):
ARID1B, CREBBP, NCOA3, SMAD2, SMAD3, SMAD4, SMARCA4, SMARCC1, SMARCC2, TRIM33

Link: http://mips.helmholtz-muenchen.de/genre/proj/corum/complexdetails.html?id=2829
